# ELMO1-AS1

Organism: Homo sapiens
Source: Enrichr library lncHUB lncRNA Co-Expression
Set type: genes whose expression correlates most with the named gene across public RNA-seq samples
Resource: https://amp.pharm.mssm.edu/lnchub/

Genes (100):
ADGRE2 AGO4 ANKRD44 ARID1B ARRDC5 ATG16L2 ATP8B4 BIN2 BTBD18 BTK C11orf21 C16orf54 CARD8 CBL CCDC200 CD33 CD84 CELF2 CLEC12A CNTRL CSF3R DENND3 DNAH1 DOCK2 DOCK8
DOK3 EBLN2 ELMO1 EVI2B FAM117A FAM186B FLI1 FLT3 FMNL1 GAB3 GAPT GOLGA8H GOLGA8J GOLGA8K GOLGA8M GOLGA8N GOLGA8O GOLGA8Q GOLGA8R GOLGA8S GOLGA8T GPR174 HACD4 IKZF1 INPP5D
IRAK3 ITGA4 KMT2A KMT2D LINGO3 LYL1 MIS18BP1 MPHOSPH9 MYO1F NAIP NCKAP1L NFE2 NKTR NLRC3 NPIPB9 NUTM2G OGT P2RY8 PARVG PIK3CG PIK3R6 PIKFYVE PLCB2 PLEK PRAM1
PRKCB PTPRC RAB37 RASGRP2 RASGRP4 RCSD1 RGS18 S100Z SIRPB2 SPDYE21 SPDYE8 SPDYE9 SPN SYNE3 TEC TEX52 TMEM106A TMEM71 TRIM58 TSPAN32 TSSK4 TUT4 USP15 WDFY2 ZNF70
